Organism: Xenopus laevis
Source: Gene Ontology annotations
Aspect: biological process
Evidence codes: IEA electronic annotation

Genes annotated directly (1):
- arpin.L (actin related protein 2/3 complex inhibitor L homeolog): acts upstream of or within, IEA

GO term: negative regulation of actin nucleation
Any process that stops, prevents, or reduces the frequency, rate or extent of actin nucleation, the initial step in the formation of an actin filament in which actin monomers combine to form a new filament.
Identifier: GO:0051126
Synonyms: down regulation of actin nucleation; down-regulation of actin nucleation; downregulation of actin nucleation
Parent terms: is a regulation of actin nucleation; is a negative regulation of cytoskeleton organization; is a negative regulation of supramolecular fiber organization
Regulates: negatively regulates actin nucleation
